Gene set: MOUTH DISEASE
Species: Homo sapiens
Database: Enrichr library Jensen DISEASES Experimental 2025
Set type: genes associated with a disease
Resource: http://diseases.jensenlab.org/

Genes (343):
AAK1, ABCA4, ADCY3, ADCY9, ADH1A, ADH1B, ADH1C, ADH6, ADH7, AIF1L, AKAP6, ALK, ALLC, AMY1C, APH1B, ARAP1, ARHGAP15, ARHGAP29, ARHGEF17, ARID3B, ASCC2, ASCL2, ASCL5, ASPHD1, ATG16L2,
ATP13A4, ATP5MC1, ATP6V0A1, BAHCC1, BCAT2, BEGAIN, BTN2A2, BTN3A1, BTN3A2, BTNL2, C17orf67, C1orf74, CA11, CA12, CACNA1S, CALCOCO2, CBLN2, CCDC121, CCDC63, CCND2, CDH9, CDIPT, CDK2, CDK5R2, CDKN2A,
CDKN2B, CENPO, CHRNA3, CHRNA5, CHRNB4, CLIP4, CLK2, CLK3, CLPTM1L, CMSS1, COASY, COL23A1, COLEC11, CRACR2A, CREBBP, CRLF1, CRTC1, CRYBA2, CTNNA2, CUX2, CYP11A1, CYP27A1, DBP, DCAF4L2, DCDC2C,
DEPDC5, DGKA, DLK1, DMRTA1, DNAJC27, DOC2A, DPM3, DRG1, EDA, EDC3, EFNA1, EFNA3, EHBP1L1, EIF2S3B, EIF4B, ELL, ENO4, EPHA3, ERBB3, ERI1, ERP29, ESYT1, FAABTP, FAM89B, FANCC,
FCHSD2, FEV, FGF10, FGF21, FGF23, FGFR1, FGFR4, FILIP1L, FIMP1, FKBP8, FOXI3, FOXL1, FOXP1, FRMD6, FRMD8, FSBP, FTO, FUT1, FUT2, GADD45G, GCNT1, GFPT1, GIP, GLT6D1, GMCL2,
GOSR2, GPN1, GRM5, H2BC10, H2BC9, H3C7, H3C8, H4C6, H4C7, H4C8, HAS1, HCN3, HECTD4, HIRIP3, HLA-DQA1, HLA-DQA2, HLA-DQB2, HLA-DRA, HLA-DRB1, HNRNPAB, HOXB1, HOXB2, HOXB3, HOXB4, HOXB5,
HOXB6, HOXB7, HOXB8, HOXB9, HSD11B1, HSD17B1, HSD17B14, HYKK, IGF2, IGF2BP2, IGFN1, IKZF4, INO80E, INS, INS-IGF2, IRF2, IRF6, ITGB6, ITPKB, IZUMO1, KCNJ3, KCNK18, KCNK7, KCNT1, KCTD13,
KIAA0930, KIF21B, KLHL26, KLRC1, KPNB1, KRT18, KRT8, KRTCAP2, KXD1, LAMC3, LCN9, LETM2, LRRC37A2, LTBP3, MAFB, MAGOHB, MAMSTR, MAP3K11, MC4R, MLX, MSX1, MTMR3, MTX1, MUC1, MVB12B,
MVP, MYL2, NAA25, NAGLU, NEDD9, NEO1, NFU1, NHP2, NOG, NOL11, NPAS3, NPEPPS, NSD1, NSD3, NTN1, NTN5, NUP214, OBP2A, OPA1, P2RY2, P2RY6, P3H2, PA2G4, PAEP, PAX7,
PBX3, PDE2A, PHYKPL, PIK3R5, PISD, PITPNC1, PLEKHH3, PMEL, PPP1R3B, PRKAG3, PRMT8, PRR14L, PRUNE2, PSMA4, PSMC3IP, PTCH1, PTPN11, RAB21, RAB5B, RAB8B, RAD54B, RARB, RASIP1, RASSF9, RBMS1,
RETREG3, REX1BD, RHCG, RIBC2, RMND5B, RPGRIP1L, RPH3A, RPL18, RPL41, RPL6, RPRML, RPS26, SCAMP3, SCYL1, SEMA4D, SEMA7A, SEZ6L2, SFI1, SHISA9, SHTN1, SIGLEC14, SIGLEC5, SIGLEC6, SIRAL2, SLC35G2,
SLC38A10, SLC4A1AP, SLC50A1, SLC6A18, SLC6A3, SMC1B, SMIM13, SNF8, SOHLH1, SPACA6, SPHK2, SPRY2, STAG1, STARD10, STUM, STX8, STYK1, SUOX, SUPT7L, SYT14, TAF1B, TANC2, TAOK2, TAS1R2, TCF7L2,
TERT, TH, THADA, THAP2, THBS3, TIGAR, TLCD3B, TMEM116, TMEM219, TMEM59L, TMEM9, TNKS, TNS2, TP63, TRA2B, TRAF3IP3, TRAFD1, TRIM46, TSBP1, TTLL6, TUBG1, TUBG2, TYR, UBA52, UBE2Z,
UBL7, UIMC1, UPK3A, UTP25, VAX1, VIRMA, WNT10A, WNT3, WNT6, WNT9B, ZC3H10, ZFC3H1, ZFHX3, ZFP36L2, ZNF175, ZNF346, ZNF512, ZNRD2
